Organism: Homo sapiens
Source: ChEA3 tissue library, ovary
Content: genes co-expressed with the factor in samples of this tissue

Co-expressed genes (300):
UBE2S, NT5C, ATAD3A, PGP, PKMYT1, OVCA2, SLX9, PDF, MRPS2, SGTA, ENTR1, SNRPA, SRM, CDC37, NICOL1, BCL2L12, GRWD1, ZMYND19, WDR5, POLR2E, TK1, CLPP, NFKBIL1, NCLN, EMC8,
DNLZ, PAXX, MRPL4, NUDC, WDR18, RP11-573D15.1, CDT1, MRPL12, CCDC86, ALYREF, DOHH, RRS1, AP2S1, MAP2K2, KPTN, YKT6, PITX1, FDX2, SAC3D1, TUBG1, EIF3G, SF3A2, MAD2L2, TUBB4B, KHSRP,
TSR3, BAX, YDJC, EMC6, RRP7A, JPT1, HNRNPM, RUVBL2, CCDC85B, FXN, DAZAP1, TEAD4, BORCS6, RPS19BP1, AKT1S1, PHF19, PTBP1, RAC3, CDC34, AURKAIP1, NOC4L, CHTF8, H2AX, EIF5A, SSNA1,
G6PC3, CTDNEP1, MZT2B, WRAP53, RNF126, POLR3H, HMGA1, R3HDM4, NLE1, CLTB, C8orf58, GLRX2, NRGN, STUB1, PINX1, CCDC137, TOMM40, MRPL38, GADD45GIP1, NKX2-8, ANTKMT, ARHGDIA, GFER, IFRD2, TUFM,
PUSL1, MPDU1, CDC20, MED19, DRAP1, C19orf73, SLC39A3, C11orf68, REEP4, PHB1, POLDIP2, SNF8, CDC42EP2, TIMM44, SNRPB, TNFRSF12A, ADISSP, PHLDA2, SIRT6, FXR2, RPS2, ZNF787, PAQR4, EMD, SCAND1,
RP11-104G3.2, CTB-50L17.10, PDXP, SLC52A2, OXCT2, CHLSN, RECQL4, MAP7D1, ACOT7, RAB1B, MED22, TMEM109, MYDGF, CISD3, SNRNP25, CLMB, TUBA1C, RPS15, RALY, ZNF668, PPP1R14B, B4GALT2, HAUS7, CHMP1A, HMBS,
SLC25A39, GPRIN1, TWIST2, EXOSC4, ZNF408, TSPO, PPM1G, SAPCD2, MPG, PRMT1, COTL1, SIGMAR1, SAE1, FARSA, PYY2, PLK1, CLUH, SLC2A4RG, PIN1, TMEM203, UBTD1, AGPAT2, CCT7, CTC-428G20.1, MRPL23,
PXN, MTFP1, TLCD3A, PLD6, PA2G4, ARFIP2, SMIM45, MRPS24, UBE2SP2, NPDC1, PRR7, MLF2, ZNF581, MARVELD1, NME1, GAPDH, MACROD1, NOC2L, GPS2, MRPL37, PRR14, PERM1, PRPS1, RNASEH2C, HSPBP1,
SPINDOC, PRDM12, IMP4, TCOF1, RABL6, RPUSD3, TMEM177, TATDN2, ELAC2, RNPS1, CSNK1G2, ERCC2, MAPKAPK3, RPSAP15, TIMM22, LMNB2, VAT1, TMUB1, MRTO4, URM1, ADM5, HOMER3, NOP53, SPOUT1, ORAI1,
TEDC2, CDCA4, PSMC3, SURF6, ZNHIT2, FZD9, DAPK3, EGFL7, TMEM89, GINS2, CDCA5, THOP1, INAFM1, RPP25, PEMT, PEX39, MCAT, PELP1, PTPN1, CAVIN1, UCK2, FHOD1, IMP3, SF3B4, ADRM1,
HTRA2, EPOP, POLR1E, NME2, RILP, PSME3, SSRP1, RPSA2, HNRNPAB, DCUN1D5, ECSIT, CTU1, FEN1, TPD52L2, PFN1, NCS1, STRA13, POLE4, RPRML, TMEM250, DTYMK, CENPO, PPAN, CTD-2021A8.2, VPS4A,
PROSER2, MYBL2, AC007325.4, RPL24P2, DEXI, CD320, SRSF9, IMPDH2, MRPL16, SMARCD1, RPS2P55, MRM3, SACK1G, CYB5R3, ASF1B, ATP5F1D, LSM7, DYNC2I2, AC007969.5, RBFA, PRPF19, DDX56, TMEM161A, CNFN, GAS2L1

Transcription factor: SNAPC2 (small nuclear RNA activating complex polypeptide 2)
